# neuron projection morphogenesis

Organism: Danio rerio
Source: FishEnrichr library Phenotype GeneRIF Predicted zscore
Set type: genes predicted for the term from their co-expression with genes already linked to it

Genes (38):
- actn3a (actinin alpha 3a)
- agrn (agrin)
- appa (amyloid beta precursor protein a)
- appb (amyloid beta precursor protein b)
- arnt2 (aryl hydrocarbon receptor nuclear translocator 2)
- asic4a (acid sensing ion channel subunit family member 4a)
- atp1a2a (ATPase Na+/K+ transporting subunit alpha 2a)
- atp6v1aa (ATPase H+ transporting V1 subunit Aa)
- cdk5r1b (cyclin dependent kinase 5, regulatory subunit 1b (p35))
- celf2 (cugbp, Elav-like family member 2)
- clstn1 (calsyntenin 1)
- dpysl2b (dihydropyrimidinase like 2b)
- dpysl3 (dihydropyrimidinase like 3)
- elovl4a (ELOVL fatty acid elongase 4a)
- fez1 (fasciculation and elongation protein zeta 1 (zygin I))
- glra1 (glycine receptor, alpha 1)
- hsp70.3 (heat shock cognate 70-kd protein, tandem duplicate 3)
- hsp90aa1.2 (heat shock protein 90 alpha family class A member 1, tandem duplicate 2)
- kif1b (kinesin family member 1B)
- kif5aa (kinesin family member 5A, a)
- l1camb (L1 cell adhesion molecule, paralog b)
- ldb2a (LIM domain binding 2a)
- lgr4 (leucine rich repeat containing G protein-coupled receptor 4)
- lurap1 (leucine rich adaptor protein 1)
- msi2b (musashi RNA-binding protein 2b)
- myhz2 (myosin, heavy polypeptide 2, fast muscle specific)
- npas4a (neuronal PAS domain protein 4a)
- nsmfb (NMDA receptor synaptonuclear signaling and neuronal migration factor b)
- nxph1 (neurexophilin 1)
- olfm1b (olfactomedin 1b)
- scn8aa (sodium channel, voltage gated, type VIII, alpha subunit a)
- sema6a (sema domain, transmembrane domain (TM), and cytoplasmic domain, (semaphorin) 6A)
- shox (shox homeobox)
- sim1a (SIM bHLH transcription factor 1a)
- slc6a5 (solute carrier family 6 member 5)
- smyd1a (SET and MYND domain containing 1a)
- stmn4 (stathmin-like 4)
- tcf7l2 (transcription factor 7 like 2)
